microRNA set: GO0007413 axonal fasciculation
Species: Mus musculus
Database: miEAA, miRWalk GO mature

microRNAs (13):
mmu-miR-541-5p mmu-miR-34b-5p mmu-miR-200a-3p mmu-miR-124-3p mmu-miR-425-5p mmu-miR-297a-5p mmu-let-7b-5p mmu-miR-206-3p mmu-miR-149-5p mmu-miR-758-3p mmu-miR-181a-5p mmu-miR-136-5p mmu-miR-15a-5p
